# KRR1

Organism: Homo sapiens
Source: miEAA, miRTarBase mature

microRNAs (29):
hsa-miR-7978, hsa-miR-6516-5p, hsa-miR-4670-5p, hsa-miR-298, hsa-miR-1233-3p, hsa-miR-4482-3p, hsa-miR-3689d, hsa-miR-4468, hsa-miR-6833-5p, hsa-miR-6840-3p, hsa-miR-6851-5p, hsa-miR-3911, hsa-miR-6880-5p, hsa-miR-3158-5p, hsa-miR-6499-3p, hsa-miR-7159-3p, hsa-miR-377-5p, hsa-miR-582-3p, hsa-miR-3148, hsa-miR-7847-3p, hsa-miR-3190-3p, hsa-miR-6134, hsa-miR-3650, hsa-miR-665, hsa-miR-1225-3p,
hsa-miR-455-3p, hsa-miR-6807-5p, hsa-miR-6086, hsa-miR-6124
